Organism: Drosophila melanogaster
Source: Gene Ontology annotations
Aspect: molecular function
Evidence codes: IBA biological aspect of ancestor; IDA direct assay; IEA electronic annotation; IPI physical interaction; ISS sequence or structural similarity

Genes annotated directly (89):
- Dscam3 (Down syndrome cell adhesion molecule 3): enables, IPI with Dscam3 PMID:17554308
- stumps (stumps): enables, IPI with UniProtKB:O96757 PMID:12767830
- ci (cubitus interruptus): enables, IPI with ci PMID:19955409
- EndoB (Endophilin B): enables, IPI with EndoB PMID:37061542
- Mer (Merlin): enables, IPI with Mer PMID:20368450; IPI with Mer PMID:24012335
- esc (extra sexcombs): enables, IPI with esc (occurs in ESC/E(Z) complex) PMID:11124122; IPI with esc (occurs in ESC/E(Z) complex) PMID:12408864
- JMJD7 (Jumonji domain containing 7): enables, IPI with JMJD7 PMID:35410347
- ash1 (absent, small, or homeotic discs 1): enables, IPI with ash1 PMID:10656681
- atl (atlastin): enables, IDA PMID:19633650; IPI with atl PMID:19633650; IPI with atl PMID:21930898; IPI with atl PMID:22802620
- IKKbeta (I-kappaB kinase beta): enables, IPI with IKKbeta PMID:10636911; IPI with IKKbeta PMID:19497884
- Gdh (Glutamate dehydrogenase): enables, IDA PMID:6810872
- alpha-Cat (alpha Catenin): enables, IPI with alpha-Cat PMID:23417122
- fbp (fructose-1,6-bisphosphatase): enables, IPI with fbp PMID:37061542
- trx (trithorax): enables, IPI with trx PMID:10656681; IPI with trx PMID:11313484
- orb2 (orb2): enables, IPI with orb2 PMID:24523662
- lwr (lesswright): enables, IPI with lwr PMID:9514881
- Scm (Sex comb on midleg): enables, IPI with Scm PMID:9343432
- Arc1 (Activity-regulated cytoskeleton associated protein 1): enables, IPI with Arc1 PMID:31907439
- CG15514 (uncharacterized protein): enables, IPI with CG15514 PMID:30995488
- Srr (Serine racemase): enables, IPI with Srr PMID:14605208; IPI with Srr PMID:37061542
- Ctps (CTP synthase): enables, IBA
- DCP1 (Decapping protein 1): enables, IPI with DCP1 PMID:19966221
- CG17712 (uncharacterized protein): enables, IPI with CG17712 PMID:14605208; IPI with CG17712 PMID:37061542
- trsn (translin): enables, IPI with trsn PMID:14605208
- dl (dorsal): enables, IPI with dl PMID:20679214; IPI with dl PMID:9367441
- pr (purple): enables, IPI with pr PMID:14605208; IPI with pr PMID:37061542
- Acp26Aa (Accessory gland protein 26Aa): enables, IPI with Acp26Aa PMID:17130459
- CG31457 (uncharacterized protein): enables, IPI with CG31457 PMID:14605208; IPI with CG31457 PMID:37061542
- TppII (Tripeptidyl-peptidase II): enables, IPI with TppII PMID:16006508
- zuc (zucchini): enables, IPI with zuc PMID:23064230; IPI with zuc PMID:26711011
- pzg (putzig): enables, IPI with pzg PMID:30995488
- Dscam4 (Down syndrome cell adhesion molecule 4): enables, ISS
- Cp190 (Centrosomal protein 190kD): enables, IPI with Cp190 PMID:34830280
- GCC185 (GRIP and coiled-coil domain containing 185 kDa): enables, ISS
- trpl (transient receptor potential-like): enables, IPI with trpl PMID:23687378
- Orai (orai): enables, IPI with Orai PMID:18820677; IPI with Orai PMID:23180775
- CG4730 (uncharacterized protein): enables, IPI with CG4730 PMID:30995488
- Oscillin (oscillin): enables, IBA
- Dark (Death-associated APAF1-related killer): enables, IPI with Dark PMID:21220123
- smo (smoothened): enables, IPI with smo PMID:17960137; IPI with smo PMID:26863604
- sina (seven in absentia): enables, IPI with sina PMID:12215542; IPI with sina PMID:9267026
- Ten-m (Tenascin major): enables, IDA PMID:22425994
- corto (corto): enables, IPI with corto PMID:12771214
- jigr1 (jing interacting gene regulatory 1): enables, IPI with jigr1 PMID:14605208; IPI with jigr1 PMID:37061542
- Pur-alpha (Purine-rich binding protein-alpha): enables, IPI with Pur-alpha PMID:19846792
- Trl (Trithorax-like): enables, IDA PMID:10347208
- ZIPIC (Zinc-finger protein interacting with CP190): enables, IPI with ZIPIC PMID:30995488
- Tl (Toll): enables, IPI with Tl PMID:15197269; IPI with Tl PMID:23827685
- ihog (interference hedgehog): enables, IPI with ihog PMID:17077139
- Gorab (Golgin, RAB6 interacting): enables, IPI with Gorab PMID:33704067
- trp (transient receptor potential): enables, IPI with trp PMID:23687378
- BEAF-32 (Boundary element-associated factor of 32kD): enables, IPI with BEAF-32 PMID:14605208; IPI with BEAF-32 PMID:30995488
- Drep2 (DNA fragmentation factor-related protein 2): enables, IPI with UniProtKB:Q9U787 PMID:23485826
- CSN6 (COP9 signalosome subunit 6): enables, IPI with CSN6 PMID:22575649
- Smn (survival motor neuron): enables, IPI with Smn PMID:14605208; IPI with Smn PMID:14715275
- Dscam1 (Down syndrome cell adhesion molecule 1): enables, IPI with Dscam1 PMID:17889655; IPI with Dscam1 PMID:18805093; IEA
- zip (zipper): enables, IPI with zip PMID:21078954; IEA
- Coop (Corepressor of Pangolin): enables, IPI with Coop PMID:30995488
- Dlip1 (Dorsal interacting protein 1): enables, IPI with Dlip1 PMID:14605208
- Aplip1 (APPL-interacting protein 1): enables, IPI with Aplip1 PMID:11912189
- Dref (DNA replication-related element factor): enables, IPI with Dref PMID:30995488
- Dlc90F (Dynein light chain 90F): enables, IPI with Dlc90F PMID:15701632
- aos (argos): enables, IPI with aos PMID:18500331
- Hsf (Heat shock factor): enables, IPI with Hsf PMID:21510947
- Mtap (Methylthioadenosine phosphorylase): enables, IPI with Mtap PMID:16603075
- Dscam2 (Down syndrome cell adhesion molecule 2): enables, IPI with Dscam2 PMID:17554308; IEA
- mu2 (mutator 2): enables, IPI with UniProtKB:O96685 PMID:22273583
- hng1 (hinge1): enables, IPI with hng1 PMID:14605208
- CG8360 (uncharacterized protein): enables, IPI with CG8360 PMID:14605208
- Gnmt (Glycine N-methyltransferase): enables, IBA
- SAK (Sak kinase): enables, IPI with SAK PMID:23000383; IPI with SAK PMID:24980795
- boca (boca): enables, IPI with boca PMID:21397184
- Ravus (ravus): enables, IPI with Ravus PMID:14605208; IPI with Ravus PMID:30995488
- aralar1 (aralar1): enables, ISS
- Arc2 (Activity-regulated cytoskeleton associated protein 2): enables, IPI with Arc2 PMID:31907439
- CG3342 (uncharacterized protein): enables, IPI with CG3342 PMID:14605208
- CG4278 (uncharacterized protein): enables, IPI with CG4278 PMID:14605208
- Fmr1 (Fragile X messenger ribonucleoprotein 1): enables, IPI with Fmr1 PMID:12368261
- CG10465 (uncharacterized protein): enables, IPI with CG10465 PMID:14605208
- InR (Insulin-like receptor): enables, IPI with InR PMID:10455177
- fwe (flower): enables, IPI with fwe PMID:19737521
- Meltrin (meltrin): enables, IPI with Meltrin PMID:20705134
- spas (spastin): enables, IPI with spas PMID:31285604
- CG8281 (uncharacterized protein): enables, IPI with CG8281 PMID:14605208
- CG1888 (uncharacterized protein): enables, IPI with CG1888 PMID:14605208
- dUTPase (Deoxyuridine triphosphatase): enables, IPI with dUTPase PMID:19302784; IPI with dUTPase PMID:37061542
- rst (roughest): enables, IPI with rst PMID:23827685; IPI with rst PMID:24485456
- vers (versatile): enables, IPI with vers PMID:14605208
- CtBP (C-terminal Binding Protein): enables, IPI with CtBP PMID:21468031

Genes annotated directly: enables, IEA (11):
- pasha (partner of drosha)
- CG8353 (uncharacterized protein)
- Adh (Alcohol dehydrogenase)
- Roe1 (Roe1)
- Mhc (Myosin heavy chain)
- BNIP3 (BNIP3)
- CG33061 (uncharacterized protein)
- CG15160 (uncharacterized protein)
- CG8349 (uncharacterized protein)
- CG3589 (uncharacterized protein)
- CG4239 (uncharacterized protein)

Further genes annotated to more specific terms (88):
Ork1 14-3-3zeta Fic Gpdh3 Madm Septin2 REPTOR-BP psq Ace exu otk2 CadN wbl CG42259 Gsc mod(mdg4) Orco se CG11263 Liprin-gamma ase step Lam rpr Psn
ctp E(spl)m8-HLH CG13202 Gal Orc6 Septin1 Gpdh1 IPIP inc Glyp svp FoxP Gpdh2 Tpi Nadk2 GckIII grh Cad74A rau rdx Syt1 Scr shg fu Clamp
twi mirr ttk Atf-2 Gyc88E otk Ten-a slpr oc pnut dsx ACOX1 robo2 grim Liprin-beta CG6654 dpp Hml ncd Trxr1 Blos2 Khc-73 et EcR C1GalTA
Dronc Syx5 byn Coprox wek bru3 Shrm E(spl)m5-HLH lolal Pph13 spz bun Lac

GO term: identical protein binding
Binding to an identical protein or proteins.
Identifier: GO:0042802
Synonyms: isoform-specific homophilic binding
Parent terms: is a protein binding
Child terms with annotated genes: protein homodimerization activity (103)
